Relations of Homo sapiens CBX5 in MSigDB transcription factor motif sets, through Pathway Commons

CBX5 has its expression controlled by ARNT; E2F1; MAX; MSX1; MYC; NRF1; RB1; SMAD1; SP1; TFDP1 [PMID 12909625]; YY1.